Organism: Homo sapiens
Source: GTRD 20.06 (part 13 of 13)
Method: at least one ChIP-seq meta-cluster of the factor in the promoter, -1000 to +100 bp from the transcription start site

Bound genes, continued:
TANK TAOK1 TAOK2 TAOK3 TAP1 TAP2 TAPBP TAPBPL TAPT1 TAPT1-AS1 TARBP1 TARBP2 TARDBP TARID TARS1 TARS2 TARS3 TAS1R1 TAS1R2 TAS1R3 TAS2R1 TAS2R41 TASL TASOR TASOR2
TASP1 TAT TAT-AS1 TATDN1 TATDN2 TATDN3 TAX1BP1 TAX1BP1-AS1 TAX1BP3 TBATA TBC1D1 TBC1D10A TBC1D10B TBC1D10C TBC1D12 TBC1D13 TBC1D14 TBC1D15 TBC1D16 TBC1D17 TBC1D19 TBC1D2 TBC1D20 TBC1D22A TBC1D22B
TBC1D23 TBC1D24 TBC1D25 TBC1D28 TBC1D2B TBC1D30 TBC1D31 TBC1D32 TBC1D3P6 TBC1D3P7 TBC1D4 TBC1D5 TBC1D8 TBC1D8-AS1 TBC1D8B TBC1D9 TBC1D9-AS1 TBC1D9B TBCA TBCB TBCC TBCCD1 TBCD TBCEL TBCK
TBILA TBK1 TBKBP1 TBL1X TBL1XR1 TBL1Y TBL2 TBL3 TBP TBPL1 TBPL2 TBR1 TBX1 TBX10 TBX15 TBX18 TBX19 TBX2 TBX20 TBX21 TBX22 TBX3 TBX3-AS1 TBX4 TBX5
TBX5-AS1 TBX6 TBXA2R TBXAS1 TBXT TC2N TCAF1 TCAF2 TCAIM TCAM1P TCAP TCEA1 TCEA1P4 TCEA2 TCEA3 TCEAL1 TCEAL2 TCEAL3 TCEAL4 TCEAL5 TCEAL8 TCEAL9 TCEAL9P1 TCEANC TCEANC2
TCERG1 TCERG1L TCF12 TCF15 TCF19 TCF20 TCF24 TCF25 TCF3 TCF4 TCF4-AS1 TCF7 TCF7L1 TCF7L1-IT1 TCF7L2 TCFL5 TCHP TCIM TCIRG1 TCL1A TCL1B TCN1 TCN2 TCOF1 TCP1
TCP10L TCP11 TCP11L1 TCP11L2 TCP11X3P TCP1P2 TCP1P3 TCTA TCTN1 TCTN2 TCTN3 TDG TDH TDH-AS1 TDP1 TDP2 TDRD1 TDRD10 TDRD12 TDRD15 TDRD3 TDRD5 TDRD6 TDRD6-AS1 TDRD7
TDRD9 TDRG1 TDRKH TDRKH-AS1 TDRP TEAD1 TEAD2 TEAD3 TEAD4 TEC TECPR1 TECPR2 TECR TECRL TECRP2 TECTA TECTB TEDC1 TEDC2 TEDC2-AS1 TEF TEFM TEKT1 TEKT2 TEKT3
TEKT4 TEKT4P3 TEKT5 TEKTIP1 TEKTL1 TELO2 Telomerase-vert TEMN3-AS1 TEN1 TEN1-CDK3 TENM2 TENM3 TENM4 TENM4-AS1 TENT2 TENT4A TENT4B TENT5A TENT5B TENT5C TENT5C-DT TENT5D TEP1 TEPSIN TERB1
TERB2 TERC TERF1 TERF1P7 TERF2 TERLR1 TERT TES TESC TESK1 TESK2 TESMIN TESPA1 TET1 TET2 TET3 TEX10 TEX101 TEX11 TEX12 TEX14 TEX14BP TEX15 TEX19 TEX2
TEX22 TEX26 TEX26-AS1 TEX26-AS2 TEX261 TEX264 TEX28 TEX29 TEX30 TEX36 TEX36-AS1 TEX38 TEX41 TEX44 TEX46 TEX48 TEX51 TEX52 TEX53 TEX54 TEX55 TEX56P TEX9 TF TFAM
TFAP2A TFAP2B TFAP2C TFAP2D TFAP2E-AS1 TFAP4 TFB1M TFB2M TFB2MP1 TFCP2 TFCP2L1 TFDP1 TFDP2 TFDP3 TFE3 TFEB TFEC TFF1 TFF2 TFF3 TFG TFGP1 TFIP11 TFIP11-DT TFPI
TFPI2 TFPT TFR2 TFRC TG TGDS TGFA TGFB1 TGFB1I1 TGFB2 TGFB3 TGFBI TGFBR1 TGFBR2 TGFBR3 TGFBR3L TGFBRAP1 TGIF1 TGIF2 TGIF2-RAB5IF TGIF2LX TGILR TGM1 TGM2 TGM3
TGM4 TGM5 TGM7 TGOLN2 TGS1 TH TH2LCRR THADA THAP1 THAP10 THAP11 THAP12 THAP12P10 THAP12P3 THAP12P8 THAP2 THAP3 THAP3P1 THAP4 THAP5 THAP6 THAP7 THAP7-AS1 THAP8 THAP9
THAP9-AS1 THBD THBS1 THBS2 THBS3 THBS3-AS1 THBS4 THBS4-AS1 THEM4 THEM5 THEM6 THEMIS2 THG1L THNSL1 THNSL2 THOC1 THOC2 THOC3 THOC5 THOC6 THOC7 THOP1 THPO THRA THRAP3
THRB THRSP THSD1 THSD4 THSD4-AS1 THSD7A THSD7B THTPA THUMPD1 THUMPD2 THUMPD3 THUMPD3-AS1 THY1 THYN1 TIA1 TIAF1 TIAL1 TIAL1P1 TIALD TIAM1 TIAM1-AS1 TIAM2 TICAM1 TICAM2 TICRR
TIE1 TIFA TIFAB TIGAR TIGD1 TIGD2 TIGD3 TIGD4 TIGD5 TIGD6 TIGD7 TIGIT TILRLS TIMCC TIMD4 TIMELESS TIMM10 TIMM10B TIMM13 TIMM17A TIMM17B TIMM21 TIMM22 TIMM23 TIMM23B
TIMM29 TIMM44 TIMM50 TIMM8A TIMM8B TIMM9 TIMMDC1 TIMP1 TIMP2 TIMP3 TINAG TINAGL1 TINCR TINF2 TIPARP TIPE1 TIPE2 TIPE3 TIPIN TIPRL TIRAP TIRAP-AS1 TJAP1 TJP1 TJP2
TJP3 TK1 TK2 TKFC TKT TKTL1 TKTL2 TLCD1 TLCD2 TLCD3A TLCD3B TLCD4 TLCD4-RWDD3 TLCD5 TLDC2 TLE1 TLE1-DT TLE2 TLE3 TLE4 TLE5 TLE6 TLE7 TLK1 TLK2
TLK2P1 TLL1 TLL2 TLN1 TLN2 TLN2-AS2 TLNRD1 TLR1 TLR10 TLR12P TLR3 TLR4 TLR5 TLR6 TLR7 TLR8 TLR9 TLX1 TLX1NB TLX2 TLX3 TM2D1 TM2D2 TM2D3 TM4SF1
TM4SF1-AS1 TM4SF18-AS1 TM4SF19 TM4SF19-AS1 TM4SF4 TM4SF5 TM6SF1 TM6SF2 TM7SF2 TM7SF3 TM9SF1 TM9SF2 TM9SF3 TM9SF4 TMA16 TMA7 TMA7B TMBIM1 TMBIM4 TMBIM6 TMBIM7P TMC1 TMC2 TMC3 TMC4
TMC5 TMC5-AS1 TMC6 TMC7 TMC8 TMCC1 TMCC1-DT TMCC2 TMCC3 TMCO1 TMCO4 TMCO5A TMCO6 TMED1 TMED10 TMED2 TMED3 TMED4 TMED5 TMED6 TMED7 TMED7-TICAM2 TMED8 TMED9 TMEFF1
TMEFF2 TMEM100 TMEM101 TMEM102 TMEM105 TMEM106A TMEM106B TMEM106C TMEM107 TMEM108 TMEM109 TMEM109-DT TMEM11 TMEM11-DT TMEM114 TMEM115 TMEM116 TMEM117 TMEM119 TMEM120A TMEM120B TMEM121 TMEM121B TMEM123 TMEM123-DT
TMEM125 TMEM126A TMEM126B TMEM127 TMEM128 TMEM129 TMEM130 TMEM131 TMEM131L TMEM132A TMEM132B TMEM132C TMEM132D TMEM132D-AS1 TMEM132E TMEM132E-DT TMEM134 TMEM135 TMEM138 TMEM139 TMEM140 TMEM141 TMEM143 TMEM144 TMEM145
TMEM147 TMEM147-AS1 TMEM14A TMEM14B TMEM14B-DT TMEM14C TMEM150A TMEM150B TMEM150C TMEM151A TMEM151B TMEM154 TMEM156 TMEM158 TMEM160 TMEM161A TMEM161B TMEM161B-DT TMEM163 TMEM164 TMEM165 TMEM167A TMEM167B TMEM167B-DT TMEM168
TMEM169 TMEM17 TMEM170A TMEM170B TMEM171 TMEM175 TMEM176A TMEM176B TMEM177 TMEM178A TMEM178B TMEM179 TMEM179B TMEM18 TMEM18-DT TMEM181 TMEM182 TMEM183A TMEM183AP1 TMEM183AP2 TMEM184A TMEM184B TMEM184B-AS1 TMEM184C TMEM185A
TMEM185B TMEM186 TMEM187 TMEM190 TMEM191A TMEM191B TMEM191C TMEM192 TMEM196 TMEM198 TMEM198B TMEM200A TMEM200B TMEM200C TMEM201 TMEM202 TMEM203 TMEM204 TMEM205 TMEM208 TMEM209 TMEM210 TMEM213 TMEM214 TMEM215
TMEM216 TMEM217 TMEM218 TMEM219 TMEM220 TMEM220-AS1 TMEM221 TMEM222 TMEM223 TMEM225B TMEM229A TMEM229B TMEM230 TMEM231 TMEM232 TMEM233 TMEM234 TMEM235 TMEM237 TMEM238 TMEM238L TMEM239 TMEM240 TMEM242 TMEM243
TMEM244 TMEM245 TMEM248 TMEM248P1 TMEM25 TMEM250 TMEM252-DT TMEM253 TMEM254 TMEM255A TMEM255B TMEM256 TMEM256P2 TMEM258 TMEM259 TMEM26 TMEM26-AS1 TMEM260 TMEM263 TMEM263-DT TMEM265 TMEM266 TMEM266-AS1 TMEM267 TMEM268
TMEM269 TMEM271 TMEM272 TMEM273 TMEM274P TMEM275 TMEM277P TMEM278 TMEM30A-DT TMEM33 TMEM35B TMEM37 TMEM38A TMEM38B TMEM39A TMEM39B TMEM40 TMEM41A TMEM41B TMEM42 TMEM43 TMEM44 TMEM45A TMEM45B TMEM47
TMEM50A TMEM50B TMEM51 TMEM51-AS1 TMEM51-AS2 TMEM52 TMEM52B TMEM53 TMEM54 TMEM59 TMEM59L TMEM60 TMEM61 TMEM62 TMEM63A TMEM63B TMEM63C TMEM64 TMEM65 TMEM67 TMEM68 TMEM69 TMEM70 TMEM71 TMEM72
TMEM72-AS1 TMEM74 TMEM74B TMEM79 TMEM80 TMEM82 TMEM86A TMEM86B TMEM87A TMEM87B TMEM88 TMEM89 TMEM8B TMEM9 TMEM91 TMEM92 TMEM92-AS1 TMEM94 TMEM95 TMEM97 TMEM97P1 TMEM98 TMEM9B TMF1 TMIE
TMIGD1 TMIGD2 TMIGD3 TMLHE TMOD1 TMOD2 TMOD3 TMOD4 TMPO TMPO-AS1 TMPOP2 TMPPE TMPRSS11A TMPRSS11BNL TMPRSS11F TMPRSS12 TMPRSS13 TMPRSS15 TMPRSS3 TMPRSS4 TMPRSS5 TMPRSS6 TMPRSS7 TMPRSS9 TMSB10
TMSB15A TMSB15B TMSB4X TMSB4XP4 TMT1A TMT1B TMTC1 TMTC2 TMTC3 TMTC4 TMUB1 TMUB2 TMX1 TMX2 TMX2-CTNND1 TMX3 TMX4 TNC TNF TNFAIP1 TNFAIP2 TNFAIP3 TNFAIP6 TNFAIP8 TNFRSF10A
TNFRSF10A-DT TNFRSF10B TNFRSF10B-AS1 TNFRSF10C TNFRSF10D TNFRSF11A TNFRSF11B TNFRSF12A TNFRSF13B TNFRSF13C TNFRSF14 TNFRSF17 TNFRSF18 TNFRSF19 TNFRSF1A TNFRSF1B TNFRSF21 TNFRSF25 TNFRSF4 TNFRSF6B TNFRSF8 TNFRSF9 TNFSF10 TNFSF11 TNFSF12
TNFSF12-TNFSF13 TNFSF13 TNFSF13B TNFSF14 TNFSF15 TNFSF18 TNFSF4 TNFSF8 TNFSF9 TNIK TNIP1 TNIP2 TNIP3 TNK1 TNK2 TNKS TNKS2 TNKS2-DT TNN TNNC1 TNNC2 TNNI1 TNNI2 TNNI3 TNNI3K
TNNT1 TNNT2 TNNT3 TNP2 TNPO1 TNPO2 TNPO3 TNR TNRC18 TNRC6A TNRC6B TNRC6C TNRC6C-AS1 TNS1 TNS1-AS1 TNS2 TNS2-AS1 TNS3 TNS4 TNXB TOB1 TOB1-AS1 TOB2 TOE1 TOGARAM1
TOGARAM2 TOLLIP TOLLIP-DT TOM1 TOM1L1 TOM1L2 TOMM20 TOMM20L TOMM20P3 TOMM22 TOMM22P6 TOMM34 TOMM40 TOMM40L TOMM40P4 TOMM5 TOMM6 TOMM7 TOMM70 TONSL TOP1 TOP1MT TOP2A TOP2B TOP3A
TOP3B TOP6BL TOPBP1 TOPORS TOR1A TOR1AIP1 TOR1AIP2 TOR1B TOR2A TOR3A TOR4A TOX TOX-DT TOX2 TOX3 TOX4 TP53 TP53AIP1 TP53BP1 TP53BP2 TP53I11 TP53I13 TP53I3 TP53INP1 TP53INP2
TP53RK TP53TG1 TP53TG3GP TP53TG5 TP63 TP73 TPBG TPBGL TPCN1 TPCN2 TPD52 TPD52L1 TPD52L2 TPD52L3 TPGS1 TPGS2 TPH2 TPI1 TPI1P2 TPK1 TPM1 TPM2 TPM3 TPM3P9 TPM4
TPMT TPO TPP1 TPP2 TPPP TPPP3 TPR TPRA1 TPRG1 TPRG1L TPRG1LP1 TPRKB TPRN TPRXL TPSG1 TPSP1 TPSP2 TPST1 TPST2 TPST2P1 TPT1 TPT1P5 TPTE TPTE2-AS1 TPTE2P7
TPTEP1 TPX2 TRA2A TRA2B TRABD TRABD-AS1 TRABD2B TRAC TRADD TRAF1 TRAF2 TRAF3 TRAF3IP2 TRAF3IP2-AS1 TRAF3IP3 TRAF4 TRAF5 TRAF6 TRAF7 TRAFD1 TRAIP TRAJ1 TRAJ10 TRAJ11 TRAJ12
TRAJ17 TRAJ2 TRAJ22 TRAJ23 TRAJ26 TRAJ27 TRAJ28 TRAJ29 TRAJ30 TRAJ31 TRAJ32 TRAJ33 TRAJ35 TRAJ36 TRAJ39 TRAJ41 TRAJ42 TRAJ44 TRAJ47 TRAJ48 TRAJ49 TRAJ5 TRAJ50 TRAJ52 TRAJ53
TRAJ54 TRAJ55 TRAJ56 TRAJ57 TRAJ59 TRAJ6 TRAJ60 TRAJ61 TRAJ7 TRAK1 TRAK2 TRAM1 TRAM1L1 TRAM2 TRAM2-AS1 TRANK1 TRAP1 TRAPPC1 TRAPPC10 TRAPPC11 TRAPPC12 TRAPPC13 TRAPPC14 TRAPPC2 TRAPPC2B
TRAPPC2L TRAPPC3 TRAPPC3L TRAPPC4 TRAPPC5 TRAPPC6A TRAPPC6B TRAPPC8 TRAPPC9 TRAT1 TRAV10 TRAV12-1 TRAV12-2 TRAV12-3 TRAV13-1 TRAV13-2 TRAV14DV4 TRAV18 TRAV2 TRAV20 TRAV21 TRAV22 TRAV26-1 TRAV3 TRAV32
TRAV36DV7 TRAV39 TRAV4 TRAV40 TRAV41 TRAV5 TRAV6 TRAV8-2 TRAV8-4 TRAV8-6 TRAV9-2 TRBC1 TRBC2 TRBJ2-1 TRBJ2-2 TRBJ2-3 TRBJ2-4 TRBJ2-5 TRBJ2-6 TRBJ2-7 TRBV10-3 TRBV11-1 TRBV12-1 TRBV12-2 TRBV13
TRBV14 TRBV18 TRBV2 TRBV20-1 TRBV20OR9-2 TRBV21OR9-2 TRBV23-1 TRBV23OR9-2 TRBV24OR9-2 TRBV26OR9-2 TRBV28 TRBV29-1 TRBV29OR9-2 TRBV3-1 TRBV30 TRBV4-1 TRBV5-1 TRBV5-3 TRBV5-4 TRBV5-5 TRBV5-6 TRBV5-7 TRBV6-1 TRBV6-3 TRBV6-6
TRBV6-7 TRBV6-8 TRBV7-2 TRBV7-3 TRBV7-4 TRBV7-5 TRBV7-6 TRBV7-7 TRBV7-9 TRBV8-1 TRCG1P TRCR1 TRD-AS1 TRDD3 TRDMT1 TRDN-AS1 TRDV2 TREH TREM1 TREM2 TREML1 TREML2 TREML4 TRERF1 TREX1
TREX2 TRG-AS1 TRGV1 TRGV10 TRGV2 TRGV3 TRGV4 TRGV5 TRGV5P TRGV7 TRGV8 TRGV9 TRGVB TRH TRHDE TRIAP1 TRIB1 TRIB2 TRIB3 TRIDDENT TRIL TRIM11 TRIM11-AS1 TRIM13 TRIM14
TRIM15 TRIM16 TRIM16L TRIM17 TRIM2 TRIM21 TRIM22 TRIM23 TRIM24 TRIM25 TRIM26 TRIM27 TRIM28 TRIM29 TRIM3 TRIM31 TRIM32 TRIM33 TRIM34 TRIM35 TRIM36 TRIM37 TRIM38 TRIM39 TRIM4
TRIM40 TRIM41 TRIM44 TRIM45 TRIM46 TRIM47 TRIM5 TRIM50 TRIM51 TRIM52 TRIM54 TRIM55 TRIM56 TRIM58 TRIM59 TRIM59-IFT80 TRIM6 TRIM6-TRIM34 TRIM61 TRIM62 TRIM65 TRIM66 TRIM67 TRIM67-AS1 TRIM68
TRIM69 TRIM7 TRIM71 TRIM72 TRIM8 TRIM80P TRIM9 TRIML1 TRIML2 TRIO TRIOBP TRIP10 TRIP11 TRIP12 TRIP13 TRIP4 TRIP6 TRIQK TRIR TRIT1 TRMO TRMT1 TRMT10A TRMT10B TRMT10BP1
TRMT10C TRMT11 TRMT112 TRMT112P2 TRMT112P5 TRMT112P8 TRMT13 TRMT1L TRMT2A TRMT2B TRMT44 TRMT5 TRMT6 TRMT61A TRMT61B TRMT9B TRMU TRNAU1AP TRNP1 TRNT1 TRO TROAP TROAP-AS1 TRPA1 TRPC1
TRPC2 TRPC3 TRPC4 TRPC4AP TRPC6 TRPC6P1 TRPC6P3 TRPC6P5 TRPC6P7 TRPC7 TRPC7-AS1 TRPM1 TRPM2 TRPM3 TRPM4 TRPM5 TRPM6 TRPM7 TRPM8 TRPS1 TRPT1 TRPV1 TRPV2 TRPV3 TRPV4
TRPV6 TRRAP TRUB1 TRUB2 TSACC TSBP1 TSC1 TSC2 TSC22D1 TSC22D1-AS1 TSC22D2 TSC22D3 TSC22D4 TSEN15 TSEN2 TSEN34 TSEN54 TSFM TSG101 TSGA10 TSGA10IP TSHB TSHR TSHZ1 TSHZ2
TSHZ3 TSKS TSKU TSKU-AS1 TSLIG1 TSLIG2 TSLIG3B TSLIG3C TSLP TSN TSNARE1 TSNAX TSNAX-DISC1 TSNAX-DT TSNAXIP1 TSPAN1 TSPAN10 TSPAN11 TSPAN12 TSPAN13 TSPAN14 TSPAN15 TSPAN16 TSPAN17 TSPAN18
TSPAN19 TSPAN2 TSPAN3 TSPAN31 TSPAN32 TSPAN33 TSPAN4 TSPAN5 TSPAN6 TSPAN7 TSPAN8 TSPAN9 TSPEAR TSPEAR-AS1 TSPO TSPOAP1 TSPOAP1-AS1 TSPY14P TSPY26P TSPYL1 TSPYL2 TSPYL4 TSPYL5 TSPYL6 TSR1
TSR2 TSR3 TSSC2 TSSC4 TSSK1B TSSK2 TSSK3 TSSK4 TSSK5P TSSK6 TST TSTD1 TSTD2 TSTD3 TTBK1 TTBK2 TTC1 TTC12 TTC12-DT TTC13 TTC14 TTC14-DT TTC16 TTC17 TTC19
TTC21A TTC21B TTC22 TTC23 TTC23-AS1 TTC23L TTC23L-AS1 TTC24 TTC27 TTC28 TTC28-AS1 TTC29 TTC3 TTC3-AS1 TTC31 TTC32 TTC33 TTC34 TTC36 TTC36-AS1 TTC38 TTC39A TTC39A-AS1 TTC39B TTC39C
TTC39C-AS1 TTC4 TTC41P TTC5 TTC6 TTC7A TTC7B TTC7B-AS1 TTC7B-AS2 TTC8 TTC9 TTC9-DT TTC9B TTC9C TTF1 TTF2 TTI1 TTI2 TTK TTL TTLL1 TTLL10 TTLL10-AS1 TTLL11 TTLL11-IT1
TTLL12 TTLL13 TTLL2 TTLL3 TTLL4 TTLL5 TTLL6 TTLL7 TTLL7-IT1 TTLL8 TTLL9 TTN TTPA TTPAL TTR TTTY14 TTYH1 TTYH2 TTYH3 TUB TUBA1A TUBA1B TUBA1C TUBA3C TUBA3D
TUBA3FP TUBA3GP TUBA4A TUBA4B TUBA8 TUBAL3 TUBAP1 TUBAP10 TUBAP11 TUBAP13 TUBAP14 TUBAP2 TUBAP4 TUBB TUBB1 TUBB2A TUBB2B TUBB3 TUBB4A TUBB4B TUBB4BP2 TUBB6 TUBB8 TUBB8P1 TUBB8P3
TUBB8P4 TUBB8P8 TUBD1 TUBE1 TUBG1 TUBG1P TUBG2 TUBGCP2 TUBGCP3 TUBGCP4 TUBGCP5 TUBGCP6 TUFM TUFT1 TUG1 TULP1 TULP2 TULP3 TULP4 TUNAR TUSC1 TUSC2 TUSC3 TUT1 TUT4
TUT7 TVP23A TVP23B TVP23C TVP23C-CDRT4 TWF1 TWF2 TWF2-DT TWIST1 TWIST2 TWNK TWSG1 TWSG1-DT TXK TXLNA TXLNB TXLNG TXLNGY TXN TXN2 TXNDC11 TXNDC12 TXNDC15 TXNDC16 TXNDC17
TXNDC2 TXNDC5 TXNDC9 TXNDC9P1 TXNIP TXNL1 TXNL4A TXNL4B TXNRD1 TXNRD1-AS1 TXNRD2 TXNRD3 TYK2 TYMP TYMS TYMSP2 TYRO3 TYROBP TYSND1 TYW1 TYW1B TYW2 TYW3 TYW5 TZMP1
U2AF1 U2AF1L4 U2AF2 U2SURP U2SURP-AS1 U47924.1 U47924.2 U47924.3 U6 U62317.1 U62317.3 U62631.1 U7 U73169.1 U95743.1 UACA UAP1 UAP1L1 UBA1 UBA2 UBA3 UBA5 UBA52 UBA6 UBA6-DT
UBA7 UBAC1 UBAC2 UBAC2-AS1 UBALD1 UBALD2 UBAP1 UBAP1L UBAP2 UBAP2L UBASH3A UBASH3B UBB UBC UBE2A UBE2B UBE2C UBE2CP2 UBE2D1 UBE2D2 UBE2D3 UBE2D4 UBE2DNL UBE2E1 UBE2E2
UBE2E2-DT UBE2E3 UBE2F UBE2F-SCLY UBE2FP3 UBE2G1 UBE2G2 UBE2H UBE2I UBE2I-AS1 UBE2J1 UBE2J2 UBE2K UBE2L3 UBE2L5 UBE2L6 UBE2M UBE2N UBE2O UBE2Q1 UBE2Q1-AS1 UBE2Q2 UBE2Q2P1 UBE2Q2P11 UBE2Q2P13
UBE2Q2P6 UBE2Q2P9 UBE2QL1 UBE2R2 UBE2R2-AS1 UBE2S UBE2T UBE2V1 UBE2V1P16 UBE2V1P4 UBE2V1P5 UBE2V1P6 UBE2V2 UBE2V2P4 UBE2W UBE2WP1 UBE2Z UBE3A UBE3B UBE3C UBE3D UBE4A UBE4B UBFD1 UBIAD1
UBL3 UBL4A UBL4B UBL5 UBL5P1 UBL5P4 UBL7 UBL7-DT UBLCP1 UBN1 UBN2 UBOX5 UBOX5-AS1 UBP1 UBQLN1 UBQLN1-AS1 UBQLN2 UBQLN3 UBQLN4 UBR1 UBR2 UBR3 UBR4 UBR5 UBR7
UBTD1 UBTD2 UBTF UBXN1 UBXN10 UBXN10-AS1 UBXN11 UBXN2A UBXN2B UBXN4 UBXN6 UBXN7 UBXN7-AS1 UBXN8 UCA1 UCHL1 UCHL1-DT UCHL3 UCHL5 UCK1 UCK2 UCKL1 UCKL1-AS1 UCMA UCN
UCN2 UCP1 UCP2 UCP3 UEVLD UFC1 UFD1 UFD1-AS1 UFL1 UFM1 UFSP1 UFSP2 UGCG UGDH UGDH-AS1 UGGT1 UGGT2 UGP2 UGT1A1 UGT1A10 UGT1A12P UGT1A3 UGT1A4 UGT1A6 UGT1A7
UGT2A1 UGT2A3 UGT2B10 UGT2B11 UGT2B15 UGT2B28 UGT2B7 UGT3A1 UGT3A2 UGT8 UHMK1 UHRF1 UHRF2 UICLM UIMC1 ULBP1 ULBP2 ULBP3 ULK1 ULK2 ULK3 ULK4 UMAD1 UMLILO UMOD
UMODL1 UMODL1-AS1 UMPS UNC119 UNC119B UNC13A UNC13B UNC13C UNC13D UNC45A UNC45B UNC50 UNC5A UNC5B UNC5B-AS1 UNC5C UNC5CL UNC5D UNC79 UNC80 UNC93A UNC93B1 UNC93B6 UNCX UNG
UNK UNKL UNKL-AS1 UPB1 UPF1 UPF2 UPF3A UPF3B UPK1A UPK1B UPK2 UPK3A UPK3B UPP1 UPP2 UPRT UQCC1 UQCC2 UQCC3 UQCC4 UQCC5 UQCC6 UQCR10 UQCR11 UQCRB
UQCRB-AS1 UQCRC1 UQCRC2 UQCRFS1-DT UQCRH UQCRQ URAD URAHP URB1 URB2 URGCP URGCP-MRPS24 URI1 URM1 UROC1 UROD UROS USB1 USE1 USF1 USF1P1 USF2 USF3 USH1C USH1G
USH2A USH2A-AS2 USHBP1 USO1 USP1 USP10 USP11 USP12 USP13 USP14 USP15 USP16 USP17L24 USP18 USP19 USP2 USP2-AS1 USP20 USP21 USP22 USP24 USP25 USP26 USP27X USP27X-DT
USP28 USP29 USP3 USP3-AS1 USP30 USP31 USP32 USP32P1 USP33 USP34 USP34-DT USP35 USP36 USP37 USP38 USP38-DT USP39 USP4 USP40 USP41P USP42 USP43 USP44 USP45 USP46
USP46-DT USP47 USP48 USP49 USP5 USP51 USP53 USP54 USP6 USP6NL USP6NL-AS1 USP7 USP7-AS1 USP7P1 USP8 USP9X USPL1 UST UTF1 UTP11 UTP14A UTP15 UTP18 UTP20 UTP23
UTP25 UTP3 UTP4 UTP6 UTRN UTS2 UTS2B UTY UVRAG UVSSA UXS1 UXT UXT-AS1 VAC14 VAMP1 VAMP2 VAMP3 VAMP4 VAMP5 VAMP7 VAMP8 VANGL1 VANGL2 VAPA VAPB
VARS1 VARS2 VASH1 VASH2 VASN VASP VAT1 VAT1L Vault Vault-3 VAV1 VAV2 VAV3 VAV3-AS1 VAX1 VAX2 VBP1 VCAM1 VCAN VCF1 VCF2 VCL VCP VCPIP1 VCPKMT
VCX VDAC1 VDAC1P13 VDAC1P9 VDAC2 VDAC3 VDR VEGFA VEGFB VEGFC VEGFD VENTX VENTXP1 VEPH1 VESTAR VEZF1 VEZT VGF VGLL2 VGLL3 VGLL4 VHL VHRT VIL1 VILL
VIM VIM-AS1 VIPAS39 VIPR1 VIPR2 VIRMA VIRMA-DT VIT VKORC1 VKORC1L1 VLDLR VLDLR-AS1 VMA12 VMA21 VMA22 VMAC VMO1 VMP1 VN1R13P VN1R28P VN1R32P VN1R34P VN1R35P VN1R46P VN1R65P
VN1R71P VN1R76P VN1R80P VN1R90P VN2R10P VNN1 VNN2 VNN3P VOPP1 VPREB1 VPREB3 VPS11 VPS13A VPS13A-AS1 VPS13B VPS13B-DT VPS13C VPS13D VPS16 VPS18 VPS25 VPS26A VPS26B VPS26BP1 VPS26C
VPS28 VPS29 VPS33A VPS33B VPS33B-DT VPS35 VPS35L VPS36 VPS37A VPS37B VPS37C VPS37D VPS39 VPS41 VPS45 VPS4A VPS4B VPS50 VPS51 VPS51P1 VPS51P18 VPS52 VPS53 VPS54 VPS72
VPS8 VPS9D1 VPS9D1-AS1 VRK1 VRK2 VRK3 VRTN VSIG1 VSIG10 VSIG10L VSIG4 VSIG8 VSIR VSNL1 VSTM2A VSTM2A-OT1 VSTM2B VSTM2B-DT VSTM2L VSTM4 VSTM5 VSX1 VTA1 VTCN1 VTI1A
VTI1B VTN VTRNA1-1 VTRNA1-2 VTRNA1-3 VTRNA2-1 VTRNA2-2P VWA1 VWA2 VWA3A VWA3B VWA5A VWA5B1 VWA5B2 VWA7 VWA8 VWA8-AS1 VWC2 VWC2L VWCE VWDE VWF VXN WAC WAPL
WAPL-DT WARS1 WARS2 WARS2-AS1 WAS WASF1 WASF2 WASF3 WASF5P WASH3P WASH5P WASHC2A WASHC2C WASHC2FP WASHC3 WASHC4 WASHC5 WASHC5-AS1 WASL WASL-DT WBP1 WBP11 WBP1LP1 WBP2 WBP2NL
WBP4 WDCP WDFY1 WDFY2 WDFY3 WDFY3-AS1 WDFY3-AS2 WDFY4 WDHD1 WDPCP WDR1 WDR11 WDR11-DT WDR12 WDR13 WDR17 WDR18 WDR19 WDR20 WDR24 WDR25 WDR26 WDR27 WDR3 WDR31
WDR33 WDR35 WDR35-DT WDR36 WDR37 WDR38 WDR4 WDR41 WDR43 WDR44 WDR45 WDR45B WDR46 WDR47 WDR48 WDR49 WDR5 WDR53 WDR54 WDR55 WDR59 WDR5B WDR5B-DT WDR6 WDR62
WDR64 WDR7 WDR7-OT1 WDR70 WDR70P1 WDR72 WDR73 WDR74 WDR75 WDR76 WDR77 WDR81 WDR82 WDR83 WDR83OS WDR86 WDR86-AS1 WDR87 WDR87BP WDR88 WDR89 WDR90 WDR91 WDR93 WDR97
WDSUB1 WDTC1 WEE1 WEE2-AS1 WEE2P1 WFDC1 WFDC10B WFDC11 WFDC12 WFDC13 WFDC2 WFDC21P WFDC3 WFDC6 WFDC9 WFIKKN1 WFIKKN2 WFS1 WHAMM WHR1 WHRN WHSC1L2P WIF1 WIPF1 WIPF2
WIPF3 WIPI1 WIPI2 WIZ WLS WNK1 WNK2 WNK3 WNK4 WNT1 WNT10A WNT10B WNT11 WNT16 WNT2 WNT2B WNT3 WNT3A WNT4 WNT5A WNT5A-AS1 WNT5B WNT6 WNT7A WNT7B
WNT9A WNT9B WRAP53 WRAP73 WRN WRNIP1 WSB1 WSB2 WSCD1 WSCD2 WSPAR WT1 WT1-AS WTAP WTAPP1 WTIP WWC1 WWC2 WWC2-AS1 WWC2-AS2 WWC3 WWOX WWOX-AS1 WWP1 WWP1-AS1
WWP2 WWTR1 WWTR1-AS1 XAB2 XAF1 XAGE-4 XAGE2 XBP1 XCR1 XDH XG XIAP XIAPP3 XIRP2 XIST XK XKR3 XKR4 XKR4-AS1 XKR5 XKR6 XKR7 XKR8 XKR9 XKRX
XNDC1N XPA XPC XPNPEP1 XPNPEP2 XPNPEP3 XPO1 XPO4 XPO5 XPO6 XPO7 XPOT XPOTP1 XPR1 XRCC1 XRCC2 XRCC3 XRCC4 XRCC5 XRCC6 XRCC6P5 XRN1 XRN2 XRRA1 XTBD1
XTBD1P3 XXYLT1 XXYLT1-AS1 XXYLT1-AS2 XYLB XYLT1 XYLT2 YAE1 YAE1-DT YAF2 YAP1 YAP1-DT YAP1P1 YARS1 YARS2 YBEY YBX1 YBX1P4 YBX1P7 YBX2 YBX3 YDJC YEATS2 YEATS4 YES1
YIF1A YIF1B YIPF1 YIPF2 YIPF3 YIPF4 YIPF5 YIPF6 YIPF7 YJEFN3 YJU2 YJU2B YKT6 YLPM1 YME1L1 YME1L1P2 YOD1 YPEL1 YPEL2 YPEL3 YPEL3-DT YPEL4 YPEL5 YPEL5P2 YRDC
YRDCP1 YRDCP3 YTHDC1 YTHDC2 YTHDF1 YTHDF1P1 YTHDF2 YTHDF3 YWHAB YWHAE YWHAEP7 YWHAG YWHAH YWHAH-AS1 YWHAQ YWHAQP5 YWHAQP7 YWHAQP9 YWHAZ YY1 YY1AP1 Y_RNA Z68871.1 Z69720.1 Z69733.1
Z82185.1 Z82214.1 Z82244.1 Z82244.2 Z82249.1 Z83818.2 Z83839.2 Z83851.1 Z85994.1 Z92544.2 Z93241.1 Z93403.1 Z93930.2 Z93930.3 Z94721.1 Z95114.4 Z95624.1 Z96074.1 Z97192.1 Z97192.3 Z97198.1 Z97200.1 Z97205.2 Z97353.2 Z97652.1
Z97653.1 Z97989.1 Z98742.1 Z98749.1 Z98752.4 Z98884.1 Z99572.1 Z99758.1 Z99774.1 Z99943.1 ZACN ZAN ZAP70 ZAR1 ZAR1L ZBBX ZBED1 ZBED11 ZBED2 ZBED3 ZBED3-AS1 ZBED4 ZBED5 ZBED5-AS1 ZBED6
ZBED8 ZBED8L ZBP1 ZBTB1 ZBTB10 ZBTB11 ZBTB11-AS1 ZBTB12 ZBTB14 ZBTB16 ZBTB17 ZBTB18 ZBTB2 ZBTB20 ZBTB20-AS1 ZBTB20-AS4 ZBTB20-AS5 ZBTB21 ZBTB22 ZBTB24 ZBTB25 ZBTB26 ZBTB3 ZBTB32 ZBTB33
ZBTB34 ZBTB35 ZBTB37 ZBTB38 ZBTB39 ZBTB4 ZBTB40 ZBTB41 ZBTB42 ZBTB43 ZBTB44 ZBTB44-DT ZBTB45 ZBTB46 ZBTB47 ZBTB48 ZBTB49 ZBTB5 ZBTB6 ZBTB7A ZBTB7B ZBTB7C ZBTB8A ZBTB8B ZBTB9
ZC2HC1A ZC2HC1C ZC3H10 ZC3H11A ZC3H12A ZC3H12C ZC3H12D ZC3H13 ZC3H14 ZC3H15 ZC3H18 ZC3H3 ZC3H4 ZC3H6 ZC3H7A ZC3H7B ZC3H8 ZC3HAV1 ZC3HAV1L ZC3HC1 ZC4H2 ZCCHC10 ZCCHC12 ZCCHC13 ZCCHC14
ZCCHC17 ZCCHC18 ZCCHC2 ZCCHC24 ZCCHC4 ZCCHC7 ZCCHC8 ZCCHC9 ZCRB1 ZCWPW1 ZCWPW2 ZDBF2 ZDHHC1 ZDHHC11 ZDHHC11B ZDHHC12 ZDHHC13 ZDHHC14 ZDHHC15 ZDHHC16 ZDHHC17 ZDHHC18 ZDHHC19 ZDHHC1P1 ZDHHC2
ZDHHC20 ZDHHC20P1 ZDHHC20P2 ZDHHC20P3 ZDHHC21 ZDHHC22 ZDHHC23 ZDHHC24 ZDHHC3 ZDHHC4 ZDHHC5 ZDHHC6 ZDHHC7 ZDHHC8 ZDHHC8BP ZDHHC9 ZEB1 ZEB1-AS1 ZEB2 ZEB2-AS1 ZEB2P1 ZER1 ZFAND1 ZFAND2A ZFAND2A-DT
ZFAND2AP1 ZFAND2AP2 ZFAND2B ZFAND3 ZFAND3-DT ZFAND4 ZFAND5 ZFAND6 ZFAS1 ZFAT ZFAT-AS1 ZFC3H1 ZFHX2 ZFHX3 ZFHX3-AS1 ZFHX4 ZFHX4-AS1 ZFP1 ZFP14 ZFP2 ZFP28 ZFP28-DT ZFP3 ZFP3-DT ZFP30
ZFP36 ZFP36L1 ZFP36L2 ZFP37 ZFP41 ZFP42 ZFP57 ZFP62 ZFP64 ZFP69 ZFP69B ZFP82 ZFP90 ZFP91 ZFP91P1 ZFPL1 ZFPM1 ZFPM1-AS1 ZFPM2 ZFR ZFR2 ZFTA ZFTRAF1 ZFX ZFX-AS1
ZFY ZFYVE1 ZFYVE16 ZFYVE19 ZFYVE21 ZFYVE26 ZFYVE27 ZFYVE28 ZFYVE9 ZG16 ZG16B ZGLP1 ZGPAT ZGRF1 ZHX1 ZHX1-C8orf76 ZHX2 ZHX3 ZIC1 ZIC2 ZIC3 ZIC4 ZIC5 ZIK1 ZIM2
ZIM2-AS1 ZKSCAN1 ZKSCAN2 ZKSCAN2-DT ZKSCAN3 ZKSCAN4 ZKSCAN5 ZKSCAN7 ZKSCAN7P1 ZKSCAN8 ZKSCAN8P2 ZMAT1 ZMAT2 ZMAT3 ZMAT4 ZMAT5 ZMIZ1 ZMIZ1-AS1 ZMIZ2 ZMPSTE24 ZMYM1 ZMYM2 ZMYM3 ZMYM4 ZMYM5
ZMYM6 ZMYND10 ZMYND11 ZMYND12 ZMYND15 ZMYND19 ZMYND8 ZNF10 ZNF100 ZNF101 ZNF101P2 ZNF106 ZNF107 ZNF112 ZNF114 ZNF12 ZNF121 ZNF124 ZNF132 ZNF133 ZNF134 ZNF135 ZNF136 ZNF138 ZNF14
ZNF140 ZNF141 ZNF142 ZNF143 ZNF143-AS1 ZNF146 ZNF148 ZNF155 ZNF16 ZNF160 ZNF165 ZNF169 ZNF17 ZNF174 ZNF175 ZNF177 ZNF18 ZNF180 ZNF181 ZNF182 ZNF184 ZNF185 ZNF189 ZNF19 ZNF195
ZNF2 ZNF20 ZNF200 ZNF202 ZNF205 ZNF207 ZNF211 ZNF212 ZNF213 ZNF213-AS1 ZNF214 ZNF215 ZNF217 ZNF219 ZNF22 ZNF22-AS1 ZNF221 ZNF222 ZNF223 ZNF224 ZNF225 ZNF225-AS1 ZNF226 ZNF227 ZNF229
ZNF23 ZNF230 ZNF230-DT ZNF232 ZNF232-AS1 ZNF233 ZNF234 ZNF235 ZNF236 ZNF236-DT ZNF239 ZNF24 ZNF248 ZNF25 ZNF25-DT ZNF250 ZNF251 ZNF252P ZNF252P-AS1 ZNF253 ZNF254 ZNF256 ZNF257 ZNF26 ZNF260
ZNF263 ZNF264 ZNF266 ZNF267 ZNF268 ZNF271P ZNF273 ZNF274 ZNF276 ZNF276-AS1 ZNF277 ZNF28 ZNF280A ZNF280B ZNF280C ZNF280D ZNF281 ZNF282 ZNF283 ZNF284 ZNF285 ZNF286A ZNF286B ZNF287 ZNF292
ZNF295-AS1 ZNF296 ZNF3 ZNF30 ZNF300 ZNF300P1 ZNF302 ZNF304 ZNF311 ZNF316 ZNF317 ZNF318 ZNF319 ZNF32 ZNF320 ZNF321P ZNF322 ZNF324 ZNF324B ZNF326 ZNF329 ZNF331 ZNF333 ZNF334 ZNF335
ZNF337 ZNF337-AS1 ZNF33A ZNF34 ZNF341 ZNF341-AS1 ZNF343 ZNF345 ZNF346 ZNF347 ZNF35 ZNF350 ZNF350-AS1 ZNF354A ZNF354B ZNF354C ZNF358 ZNF362 ZNF365 ZNF366 ZNF367 ZNF37A ZNF37BP ZNF382 ZNF383
ZNF384 ZNF385A ZNF385B ZNF385C ZNF385D ZNF385D-AS1 ZNF385D-AS2 ZNF391 ZNF394 ZNF395 ZNF396 ZNF397 ZNF398 ZNF402P ZNF407 ZNF407-AS1 ZNF408 ZNF41 ZNF410 ZNF414 ZNF415 ZNF416 ZNF417 ZNF418 ZNF419
ZNF420 ZNF423 ZNF425 ZNF426 ZNF426-DT ZNF428 ZNF429 ZNF43 ZNF430 ZNF431 ZNF432 ZNF433 ZNF433-AS1 ZNF436 ZNF436-AS1 ZNF438 ZNF439 ZNF44 ZNF440 ZNF441 ZNF442 ZNF443 ZNF444 ZNF445 ZNF446
ZNF449 ZNF45 ZNF451 ZNF454 ZNF460 ZNF460-AS1 ZNF461 ZNF462 ZNF467 ZNF468 ZNF469 ZNF470 ZNF470-DT ZNF471 ZNF473 ZNF473-AS1 ZNF473CR ZNF474 ZNF474-AS1 ZNF475 ZNF48 ZNF480 ZNF483 ZNF484 ZNF485
ZNF486 ZNF487 ZNF488 ZNF490 ZNF491 ZNF492 ZNF493 ZNF496 ZNF497 ZNF500 ZNF501 ZNF502 ZNF503 ZNF503-AS1 ZNF503-AS2 ZNF506 ZNF507 ZNF510 ZNF511 ZNF511-PRAP1 ZNF512 ZNF512B ZNF513 ZNF514 ZNF516
ZNF516-AS1 ZNF516-DT ZNF517 ZNF518A ZNF518B ZNF519 ZNF521 ZNF524 ZNF525 ZNF526 ZNF527 ZNF528 ZNF528-AS1 ZNF529 ZNF529-AS1 ZNF530 ZNF532 ZNF536 ZNF540 ZNF541 ZNF542P ZNF543 ZNF544 ZNF546 ZNF547
ZNF548 ZNF549 ZNF550 ZNF551 ZNF552 ZNF554 ZNF555 ZNF556 ZNF557 ZNF558 ZNF559 ZNF559-ZNF177 ZNF560 ZNF561 ZNF561-AS1 ZNF562 ZNF563 ZNF564 ZNF565 ZNF566 ZNF566-AS1 ZNF567 ZNF568 ZNF569 ZNF56P
ZNF57 ZNF570 ZNF571 ZNF571-AS1 ZNF572 ZNF573 ZNF574 ZNF575 ZNF576 ZNF577 ZNF578 ZNF579 ZNF580 ZNF581 ZNF582 ZNF582-DT ZNF583 ZNF584 ZNF585A ZNF585B ZNF586 ZNF587 ZNF587B ZNF589 ZNF592
ZNF593 ZNF593OS ZNF594 ZNF594-DT ZNF595 ZNF596 ZNF597 ZNF598 ZNF599 ZNF600 ZNF605 ZNF606 ZNF606-AS1 ZNF607 ZNF608 ZNF609 ZNF610 ZNF611 ZNF613 ZNF614 ZNF615 ZNF616 ZNF618 ZNF619 ZNF620
ZNF621 ZNF622 ZNF623 ZNF624 ZNF625 ZNF626 ZNF627 ZNF628 ZNF629 ZNF630 ZNF638 ZNF639 ZNF641 ZNF644 ZNF646 ZNF648 ZNF649 ZNF649-AS1 ZNF652 ZNF652-AS1 ZNF653 ZNF654 ZNF655 ZNF658 ZNF66
ZNF660 ZNF662 ZNF664 ZNF665 ZNF667 ZNF667-AS1 ZNF668 ZNF669 ZNF670 ZNF670-ZNF695 ZNF671 ZNF672 ZNF674 ZNF674-AS1 ZNF675 ZNF677 ZNF678 ZNF679 ZNF680 ZNF681 ZNF682 ZNF683 ZNF684 ZNF687 ZNF687-AS1
ZNF688 ZNF689 ZNF69 ZNF691 ZNF691-DT ZNF692 ZNF692-DT ZNF695 ZNF696 ZNF697 ZNF699 ZNF7 ZNF70 ZNF700 ZNF701 ZNF702P ZNF703 ZNF704 ZNF705A ZNF706 ZNF708 ZNF709 ZNF71 ZNF710 ZNF710-AS1
ZNF711 ZNF713 ZNF714 ZNF717 ZNF718 ZNF721 ZNF723 ZNF724 ZNF726 ZNF728 ZNF730 ZNF732 ZNF736 ZNF737 ZNF738 ZNF74 ZNF740 ZNF746 ZNF747 ZNF747-DT ZNF749 ZNF750 ZNF75A ZNF75D ZNF76
ZNF761 ZNF763 ZNF764 ZNF765 ZNF766 ZNF767P ZNF768 ZNF77 ZNF770 ZNF771 ZNF772 ZNF773 ZNF774 ZNF775 ZNF775-AS1 ZNF776 ZNF777 ZNF778 ZNF778-DT ZNF780A ZNF780B ZNF781 ZNF782 ZNF783 ZNF784
ZNF785 ZNF786 ZNF787 ZNF789 ZNF79 ZNF790 ZNF790-AS1 ZNF791 ZNF792 ZNF793 ZNF793-AS1 ZNF799 ZNF8 ZNF8-DT ZNF8-ERVK3-1 ZNF80 ZNF800 ZNF804A ZNF804B ZNF805 ZNF808 ZNF81 ZNF813 ZNF814 ZNF816
ZNF816-ZNF321P ZNF818P ZNF821 ZNF823 ZNF826P ZNF827 ZNF829 ZNF83 ZNF830 ZNF831 ZNF833P ZNF835 ZNF836 ZNF837 ZNF839 ZNF84 ZNF84-DT ZNF841 ZNF843 ZNF844 ZNF845 ZNF85 ZNF850 ZNF850-DT ZNF852
ZNF853 ZNF860 ZNF861P ZNF862 ZNF865 ZNF875 ZNF878 ZNF879 ZNF880 ZNF883 ZNF888 ZNF890P ZNF891 ZNF892 ZNF90 ZNF91 ZNF92 ZNF93 ZNF98 ZNFX1 ZNG1A ZNG1B ZNG1E ZNHIT1 ZNHIT2
ZNHIT3 ZNHIT6 ZNNT1 ZNRD2 ZNRF1 ZNRF2 ZNRF3 ZNRF3-AS1 ZNRF4 ZP1 ZP3 ZP3P1 ZP3RP ZPBP ZPBP2 ZPLD1 ZPLD2P ZPR1 ZRANB2 ZRANB2-DT ZRANB3 ZRSR2 ZSCAN1 ZSCAN10 ZSCAN12
ZSCAN16 ZSCAN16-AS1 ZSCAN18 ZSCAN2 ZSCAN20 ZSCAN21 ZSCAN22 ZSCAN23 ZSCAN25 ZSCAN26 ZSCAN29 ZSCAN30 ZSCAN31 ZSCAN32 ZSCAN4 ZSCAN5A ZSCAN5A-AS1 ZSCAN9 ZSWIM1 ZSWIM2 ZSWIM3 ZSWIM4 ZSWIM5 ZSWIM6 ZSWIM7
ZSWIM8 ZSWIM9 ZUP1 ZW10 ZWILCH ZWINT ZXDA ZXDB ZXDC ZYG11A ZYG11B ZYX ZYXP1 ZZEF1 ZZZ3

Factor: MYC (MYC proto-oncogene, bHLH transcription factor)
